Organism: Bos taurus
Source: Gene Ontology annotations
Aspect: biological process
Evidence codes: IEA electronic annotation

Genes annotated directly (2):
- CALB1 (calbindin 1): involved in, IEA
- UMOD (uromodulin): involved in, IEA

Further genes annotated to more specific terms (1):
- POU3F3 (POU class 3 homeobox 3)

GO term: metanephric distal convoluted tubule development
The process whose specific outcome is the progression of the metanephric distal convoluted tubule over time, from its formation to the mature structure. The metanephric distal convoluted tubule is the first segment of the metanephric nephron lying just downstream from the loop of Henle, immediately after the macula densa. Among other functions, in humans it is responsible for the reabsorption of about 5% of filtered sodium via the thiazide-sensitive Na-Cl symporter.
Identifier: GO:0072221
Parent terms: is a distal convoluted tubule development; is a metanephric nephron tubule development; part of metanephric distal tubule development
Child terms with annotated genes: metanephric DCT cell differentiation (1)
